Organism: Bos taurus
Source: Gene Ontology annotations
Aspect: molecular function
Evidence codes: IBA biological aspect of ancestor; IEA electronic annotation

Genes annotated directly (1):
- CCNB2 (cyclin B2): enables, IBA; IEA

Genes annotated directly: enables, IEA; IBA (7):
CCNA2, CCNB1, CCNC, CCNH, CCNL1, CCNL2, LOC132345077

Genes annotated directly: enables, IEA (7):
- CCNE1 (cyclin E1)
- CCNK (cyclin K)
- CCNQ (cyclin Q)
- CCNT1 (cyclin T1)
- CCNT2 (cyclin T2)
- CKS1B (CDC28 protein kinase regulatory subunit 1B)
- CKS2 (CDC28 protein kinase regulatory subunit 2)

Genes annotated directly: enables, IBA (14):
CCND3, CCND1, CCNA1, CCND2, CCNF, CCNG1, CCNO, CCNJ, CCNI2, CCNE2, CNPPD1, CCNG2, CCNP, CCNB3

Further genes annotated to more specific terms (15):
CASP3, CCNYL1, CDK5R1, CDK5R2, CDKN1A, CDKN1B, CDKN1C, CDKN2A, CDKN2B, CDKN2C, CDKN2D, HEXIM1, HEXIM2, KAT2B, MNAT1

GO term: cyclin-dependent protein serine/threonine kinase regulator activity
Modulates the activity of a cyclin-dependent protein serine/threonine kinase, enzymes of the protein kinase family that are regulated through association with cyclins and other proteins.
Identifier: GO:0016538
Parent terms: is a cyclin-dependent protein kinase regulator activity
Child terms with annotated genes: cyclin-dependent protein serine/threonine kinase inhibitor activity (11); cyclin-dependent protein serine/threonine kinase activator activity (8)
